# nuclear retinoic acid receptor binding (GO:0042974)

Organism: Mus musculus
Source: miEAA, GO Annotations indirect mature

microRNAs (49):
mmu-let-7a-5p, mmu-let-7b-5p, mmu-miR-1192, mmu-miR-1264-3p, mmu-miR-129-5p, mmu-miR-146a-5p, mmu-miR-15a-5p, mmu-miR-15b-5p, mmu-miR-16-5p, mmu-miR-17-5p, mmu-miR-182-5p, mmu-miR-1906, mmu-miR-1907, mmu-miR-190a-5p, mmu-miR-1928, mmu-miR-195a-5p, mmu-miR-1970, mmu-miR-19b-3p, mmu-miR-221-3p, mmu-miR-222-3p, mmu-miR-24-3p, mmu-miR-297a-5p, mmu-miR-301b-3p, mmu-miR-30e-5p, mmu-miR-322-5p,
mmu-miR-324-3p, mmu-miR-33-5p, mmu-miR-340-5p, mmu-miR-346-5p, mmu-miR-3473c, mmu-miR-34b-5p, mmu-miR-361-5p, mmu-miR-362-5p, mmu-miR-466h-5p, mmu-miR-466j, mmu-miR-466m-5p, mmu-miR-495-3p, mmu-miR-497a-5p, mmu-miR-503-5p, mmu-miR-5101, mmu-miR-5113, mmu-miR-599, mmu-miR-669m-5p, mmu-miR-677-5p, mmu-miR-697, mmu-miR-742-3p, mmu-miR-758-3p, mmu-miR-7b-5p, mmu-miR-9-5p
